PMC11725750-ab-24-0363-Supplementary-Table-3.pdf-3-TCF7L1_TCF7L1
Homo sapiens, Harmonizome dataset Rummagene Transcription Factor Associations 2026

Study: PMC11725750
Set type: transcription factor
Association: gene-transcription factor associations from automated text-mining of biomedical literature
Measurement: association by text-mining

Genes (23):
ARRB1 CASP3 RASGRP3 CCL2 TNFAIP3 PLN BMP2 ZBTB16 SLC19A3 HDC DUSP9 GREM1 TCF7L1 CLDN1 IGFBP3 SFRP4 ERBB4 DKK2 NKX3-1 SGCB NPR1 NOS2 VDR
